CSTF2 HepG2
Homo sapiens, ENCODE eCLIP, as collected in the RBP Gene Set Collection v1.0

Content: genes whose RNA carries reproducible eCLIP peaks of the protein in the named cell line

Bound RNAs (1316):
A1CF, A2M, ABCA11P, ABCD3, ABHD12, ABI2, ABT1, ABTB2, ACACA, ACADSB, ACIN1, ACOX1, ACP6, ACSL3, ACSL4, ACSM3, ACSS2, ACSS3, ACTR3, ADCY9, ADD3, ADGRA3, ADGRF3, ADGRG6, ADH5,
ADK, ADNP, AFDN, AFF1, AFP, AFTPH, AGAP1, AGAP3, AGBL3, AGPAT3, AGPAT5, AGPS, AIG1, AK2, AKAP13, AKAP9, AKIRIN1, ALCAM, ALG11, ALOX12P2, AMMECR1L, ANAPC4, ANG, ANKHD1, ANKHD1-EIF4EBP3,
ANKRD10, ANKRD11, ANKRD12, ANKRD17, ANKRD28, ANKUB1, ANP32A, ANXA4, AOPEP, AP1G1, AP3B1, APC, APLP2, APOB, APOH, APOL2, APRG1, APTX, AQR, ARFIP1, ARFRP1, ARHGAP12, ARHGAP18, ARHGAP5, ARHGEF12,
ARID1B, ARIH2, ARK2N, ARL5A, ARL6IP6, ARMC8, ASAH1, ASB1, ASB3, ASCC3, ASH1L, ASMER1, ASPH, ASXL1, ASXL2, ATAT1, ATF7, ATF7-NPFF, ATF7IP2, ATG5, ATIC, ATP11A, ATP2C1, ATP2C2-AS1, ATP5F1A,
ATP5IF1, ATP5MC2, ATP5MC3, ATP5PF, ATP9B, ATRN, ATRX, ATXN1, ATXN10, ATXN2, ATXN7L1, AUH, AURKA, AZIN1, BACH1, BAIAP2, BARD1, BAZ2A, BCAS3, BCL2L13, BCL6, BCLAF1, BICRAL, BIRC5, BIRC6,
BLCAP, BMP2K, BNIP3, BPTF, BRAF, BRD10, BRD2, BRIP1, BTF3, BTN2A1, C1GALT1, C1QTNF3-AMACR, C2orf42, C2orf72, C3, C5orf24, C6orf62, C8orf44, C8orf44-SGK3, CA5A, CACUL1, CALCRL-AS1, CALD1, CALM2, CAMK2N1,
CAMKMT, CAMTA1, CAPRIN2, CASK, CASP10, CAST, CAT, CAVIN2-AS1, CBR4, CBX4, CBX5, CCDC106, CCDC138, CCDC144NL-AS1, CCDC50, CCDC92, CCDC93, CCM2, CCNH, CCNT2, CCNY-AS1, CCT3, CCZ1P1, CD2AP, CDC14B,
CDC27, CDC42BPA, CDHR3, CDK13, CDK6, CDKAL1, CEACAM19, CEBPZOS, CEMIP2, CENPO, CENPP, CEP57, CFDP1, CFLAR, CGGBP1, CHASERR, CHD2, CHD6, CHDH, CHKA, CHLSN, CHMP3, CHPT1, CIRBP, CLASP1,
CLASP2, CLHC1, CLIC4, CLTC, CMIP, CNKSR3, CNNM2, CNOT2, CNOT4, CNST, COA8, COBLL1, COG3, COG5, COL18A1, COMMD10, COPA, COX19, COX20, CP, CPE, CPNE1, CPPED1, CPSF6, CPVL,
CREB1, CRIM1, CRLF1, CRTC1, CRYBB2P1, CRYL1, CSE1L, CSKMT, CSNK1E, CSNK1G1, CSNK2A1, CSTF3, CTDSPL, CTNNB1, CTNND1, CUL1, CUL3, CUL4A, CUX1, CXADR, CYP27A1, CYP4F12, CYRIB, DAGLB, DANCR,
DAPK1, DARS1, DCAF6, DCBLD1, DCDC2, DCP2, DCTD, DDAH1, DDX17, DDX3X, DEK, DENND1A, DENND4A, DENND5B, DEPDC1B, DHCR7, DHRS2, DHRSX, DHX30, DIDO1, DIP2B, DIPK1A, DISC1, DLC1, DLEU1,
DLEU2, DLG1, DLGAP4-AS1, DNAJB6, DNAJC25, DNAJC25-GNG10, DOCK4, DOCK5, DOK6, DPH6, DPY30, DRAM2, DSP, DTD1, DUSP16, DUXAP8, DUXAP9, DYM, DYNLRB2-AS1, DYRK1B, E2F3, E2F5, EDEM1, EEF1A1, EEF1E1,
EEF1E1-BLOC1S5, EEFSEC, EFCAB13-DT, EFHC1, EHBP1, EIF1, EIF2AK1, EIF2S2, EIF4G3, EIPR1, ELAVL1, ELK4, ELL2, ELMOD3, ELOVL5, EML4, ENOSF1, ENPP1, EPB41L2, EPC1, EPC2, EPM2AIP1, ERBIN, ERI3, ERICH1,
ERRFI1, ERV3-1, ESCO1, ESPN, ETNK1, ETS2, ETV5, EVA1A, EWSR1, EXOC2, EXT1, F5, FAF1, FAM117B, FAM120C, FAM135A, FAM169A, FAM177A1, FANCL, FARP1, FARP2, FARSB, FBLN1, FBXL17, FBXO31,
FBXO34, FBXO42, FBXW11, FBXW8, FCHO2, FCHSD2, FDPS, FGL1, FHIT, FIGN, FIP1L1, FLOT1, FMNL2, FMO5, FN1, FNBP1L, FNDC3A, FNDC3B, FNTA, FOCAD, FOXA2, FOXK2, FOXN3, FOXO1, FOXP1,
FRAS1, FRG1HP, FRK, FRS2, FRYL, FSBP, FSD1L, FSIP2-AS1, FTH1, FTX, FUBP1, FXN, G2E3, G3BP1, GABPB1-AS1, GABRE, GALK2, GALM, GARRE1, GAS2, GAS2L3, GASK1B, GBA1LP, GCA, GFPT1,
GIT2, GLS, GLUL, GMDS, GMDS-DT, GNB1, GOLGA3, GOLGA4, GOLPH3, GOPC, GOSR1, GPAM, GPATCH2, GPATCH8, GPBP1, GPC3, GPC6, GPHN, GPT2, GREB1, GRK5, GRTP1, GTF3C2, HAPSTR1, HCG18,
HDAC4, HEATR5A, HECTD1, HELZ, HERC4, HGD, HISLA, HLCS, HLF, HMBOX1, HMGA2, HMGB3, HNF1A-AS1, HNMT, HNRNPA1P5, HNRNPA2B1, HNRNPA3, HNRNPC, HNRNPD, HNRNPDL, HNRNPH3, HNRNPL, HNRNPLL, HNRNPR, HOOK2,
HOXA3, HPCAL1, HPN, HPS3, HS1BP3, HS2ST1, HS3ST3B1, HS3ST5, HS6ST1, HSD17B12, HSD17B2, HSPE1, HSPE1-MOB4, HYPK, IFNAR2, IFNAR2-IL10RB, IGF1R, IGF2, IGF2BP1, IGF2BP3, IGF2R, IKBIP, IMMP1L, IMMP2L, IMMT,
ING1, ING5, INSIG2, IP6K1, IP6K2, IQGAP2, IQSEC1, IRX3, IST1, ITGA1, ITGA2, ITGB5, ITPR2, IWS1, JPT1, KANSL1L, KATNBL1, KAZN, KBTBD2, KCNQ1OT1, KCTD15, KCTD3, KDELR2, KDM4B, KDM4C,
KDM5A, KDM5C, KIAA0232, KIAA0319L, KIAA1958, KIDINS220, KIF13A, KIF1B, KLC1, KLF3, KLF3-AS1, KLF6, KLHDC10, KLHDC4, KMT2A, KMT2E, KMT2E-AS1, KMT5B, KPNA5, KPNB1, KRTCAP3, KTI12, KTN1, KYNU, LARGE1,
LARP1B, LARP4, LARP4B, LCOR, LDAH, LDLRAD4, LGALS8, LGR4, LGR5, LIMD1, LIMK2, LIMS1, LINC-PINT, LINC00511, LINC00630, LINC00641, LINC00910, LINC01060, LINC01118, LINC01138, LINC01410, LINC01473, LINC01515, LINC02008, LINC02365,
LINC02476, LINC02609, LINC02866, LINC02987, LINC03006, LINC03009, LINC03016, LIPC, LMBR1, LMNB2, LMO7, LMTK2, LPCAT1, LPP, LRCH1, LRCH3, LRIG2, LRMDA, LRP1, LRP11, LRP5, LRRC59, LRRC8D, LRRFIP1, LSS,
LUC7L3, LYPLAL1, LYRM4, MACF1, MACROH2A2, MAD1L1, MAFG, MAGI1, MAGI2, MAGI3, MALAT1, MALRD1, MALSU1, MAMDC2-AS1, MAMDC4, MAML2, MAN1A1, MANBA, MAP2K5, MAP3K13, MAP3K7, MAP4, MAP4K3, MAP4K4, MAPK8,
MARCHF7, MARCKS, MATR3, MAX, MBD5, MBNL1, MBNL3, MCF2L, MCL1, MEF2A, MEMO1, METTL21A, MFF, MGST2, MHENCR, MIA2, MICU3, MID1IP1, MIOS, MIPOL1, MIR17HG, MIR1915HG, MIR34AHG, MIR4435-2HG, MIR4713HG,
MIR497HG, MIR924HG, MIRLET7A1HG, MKKS, MLLT10, MMD, MNX1, MOB1A, MOSMO, MPC1, MRPL33, MRPS16, MRPS6, MRTFB, MSANTD2, MSH6, MSI2, MSMO1, MTA3, MTAP, MTCL2, MTNAP1, MTR, MTREX, MTSS1,
MTUS1, MTX2, MUC20-OT1, MVB12B, MVD, MYL12A, N4BP2L1, N4BP2L2, NAA15, NAP1L1, NASP, NBR2, NCAPGP1, NCOA3, NCOA5, NCOR2, NDEL1, NDUFA11, NDUFB8, NDUFC2, NDUFC2-KCTD14, NDUFS1, NEAT1, NEDD4L, NEDD8,
NEDD8-MDP1, NEDD9, NF1, NFAT5, NFATC3, NFE2L2, NFIA, NHSL1, NISCH, NKTR, NOL4L, NPAS2, NPM1, NPSR1-AS1, NPTXR, NR6A1, NRIP1, NSD2, NSD3, NSMCE1-DT, NT5C2, NUBPL, NUCKS1, NUCLEOLIN, NUDC,
NUDCD1, NUDT3, NUP42, NUS1, OAZ1, OIP5-AS1, OLA1, ORC3, OSBPL10, OSER1, OSMR-DT, OVOL2, OXR1, P4HA1, PABPC1, PABPC1L, PACRGL, PAH, PAK2, PAK4, PANK1, PANK2, PAPOLA, PAQR8, PARD3B,
PARD6G-AS1, PARP4, PATZ1, PAWR, PCBD1, PCF11, PCGF3-AS1, PCGF5, PCM1, PCNX1, PCSK6, PCYT2, PDCD10, PDCD2, PDE3B, PDE4D, PDE8A, PDE9A, PDGFC, PDIA5, PDS5A, PEDS1-UBE2V1, PELO, PELP1, PEPD,
PEX13, PEX14, PGM1, PGM3, PGRMC2, PHC2, PHF14, PHF20, PHF20L1, PHF21A, PHF3, PHKB, PHLDB2, PHYHIPL, PIAS1, PIAS4, PICALM, PIGZ, PIK3C2A, PIK3CB, PKP4, PLCB1, PLCXD2, PLD1, PLD5P1,
PLEKHA1, PLEKHA5, PLEKHA6, PLEKHB2, PLIN2, PLOD2, PLPPR1, PMM2, PMS1, PMS2P3, PNN, POLE4, POLR1D, POLR3E, POM121C, POU2F1, POU5F1, PPARG, PPIA, PPIG, PPM1G, PPM1H, PPP1CC, PPP1R3F, PPP1R3G,
PPP2R2D, PPP3CA, PPP4R3B, PPP6R3, PRDM2, PRELID1, PRH1, PRIM2, PRKACB-DT, PRKAR1A, PRKAR1B, PRKCA, PRKCZ, PRMT7, PROX1, PRPF40A, PRPSAP1, PRR15-DT, PRR4, PRR5, PRR5-ARHGAP8, PRRC2C, PRRG1, PSAT1, PSD3,
PSMA1, PSMD14, PSMD7, PSME4, PSMG4, PSORS1C3, PSPC1, PTBP2, PTBP3, PTCHD4, PTP4A1, PTPRG, PTPRK, PTPRN2, PUM2, PURA, PURPL, PUS10, PVR, PVT1, QDPR, QKI, R3HDM1, R3HDM2, RAB10,
RAB11FIP3, RAB14, RAB30-DT, RAB3IP, RAB4A, RAB6A, RAB7A, RABGAP1L, RABGEF1, RABGGTB, RABL6, RAD18, RAD51B, RAD54B, RAE1, RALA, RALGAPA1, RALGAPA2, RALY, RASGRF2, RB1, RBBP6, RBCK1, RBFOX2, RBM12,
RBM14, RBM14-RBM4, RBM26, RBM39, RBM4, RBM5, RBM6, RBMS1, RBPMS, RCC1, RCOR1, REEP5, RERE, REV1, RFC3, RFX3, RFX7, RHEX, RHOB, RHOF, RICTOR, RIF1, RILPL1, RNASE4, RNF103-CHMP3,
RNF128, RNF13, RNF220, RNF32-DT, ROBO1, ROCK2, RPL10, RPL13, RPL13A, RPL15, RPL17, RPL17-C18orf32, RPL18A, RPL21, RPL23A, RPL30, RPL31, RPL35A, RPL36A, RPL36A-HNRNPH2, RPL37, RPL37A, RPL38, RPL41, RPL7,
RPRD1A, RPS10-NUDT3, RPS14, RPS15A, RPS19, RPS23, RPS24, RPS27A, RPS29, RPS3, RPS6, RPS6KA3, RPS9, RPSA, RPTOR, RSF1, RSL1D1, RSRC2, SAMD5, SBF2, SBNO1, SCAF4, SCAF8, SCFD1, SDAD1,
SDC2, SDF2, SDHA, SDK1, SEC13, SEC14L1, SEC23IP, SEC31A, SEC63, SEH1L, SENP7, SEPTIN9, SERF2, SERINC5, SESTD1, SETD5, SF3B1, SFT2D1, SFXN5, SGMS1, SGO2, SGTA, SH2D4A, SH3BP4, SH3D19,
SHANK2, SHB, SHC2, SHTN1, SIAH1, SIAH2, SIK3, SIPA1L3, SIRT7, SLC16A3, SLC17A9, SLC20A2, SLC22A23, SLC22A3, SLC25A13, SLC2A14, SLC2A9, SLC35B3, SLC35E3, SLC35F5, SLC36A4, SLC38A2, SLC38A4-AS1, SLC38A9, SLC39A11,
SLC39A14, SLC44A1, SLC4A7, SLC5A3, SLC7A2, SLC9D1, SLCO4A1, SLF2, SLIRP, SMAD2, SMAD3-DT, SMAD5, SMAD7, SMAP2, SMARCA1, SMARCE1, SMCHD1, SMG7, SMOC1, SMYD3, SND1, SNHG10, SNHG14, SNHG20, SNHG29,
SNHG3, SNRK, SNRPN, SNTB1, SNX1, SNX24, SNX3, SNX5, SNX9, SOCS5, SOD2, SON, SORBS2, SOS1, SOX12, SOX5, SP5, SPAG9, SPATA2, SPATA33, SPATS2, SPATS2L, SPDYA, SPEN, SPIDR,
SPON1-AS1, SPOPL, SPRED1, SPRED2, SPTBN1, SRBD1, SRCIN1, SREK1, SREK1IP1, SRP54-AS1, SRP68, SRPK1, SRPK2, SRRM2, SRSF1, SRSF10, SRSF3, SRSF5, SRSF6, SRSF7, SSBP1, STAG1, STAM2, STARD13, STAT5B,
STAU1, STAU2, STK11, STK35, STK39, STK4, STRN3, STX16, STX16-NPEPL1, STX18, SUGCT, SUMF1, SUMO2, SUPT16H, SUPT3H, SVIL-AS1, SYNCRIP, SYNJ2, TACC2, TAF15, TAF1B, TAF1D, TAF4, TAF7, TARDBP,
TAS2R14, TASP1, TBC1D22A, TBC1D4, TBC1D5, TBC1D8, TBCD, TBCK, TBL1XR1, TCEA3, TCERG1, TCF12, TCF20, TCF7L2, TCFL5, TCIM, TDRP, TECR, TENT4A, TENT4B, TEX10, TF, TFB1M, TFDP1, TFPI,
TFRC, TGFBR2, TGIF1, THAP2, THOC5, THRB, THUMPD2, TIA1, TIAM2, TIGD1, TIMM10B, TJP1, TJP2, TLK1, TLN2, TM2D1, TMCC1, TMEM101, TMEM123, TMEM135, TMEM14B, TMEM165, TMEM181, TMEM201, TMEM276-ZFTRAF1,
TMEM38B, TMEM91, TMLHE, TMPO, TMX2, TNFAIP3, TNFRSF10B, TNFRSF19, TNKS, TNKS2, TNRC6A, TNS3, TOM1, TOX3, TPD52, TPTEP2-CSNK1E, TRAF3IP2-AS1, TRAPPC12, TRIM24, TRIM37, TRIM4, TRIM52-AS1, TRIO, TRPC1, TRPC4AP,
TSPAN7, TTC21B, TTC28, TTC28-AS1, TTC3, TTC6, TUBGCP3, TUG1, TXNDC12, TYMSOS, TYW5, UBC, UBE2CP5, UBE2D2, UBE2D3, UBE2E3, UBE2G2, UBE2I, UBE2N, UBE2V1, UBE3C, UBOX5, UBP1, UBQLN1, UBQLN2,
UBQLN4, UCK2, UGGT2, UGT2B7, ULK4, UMAD1, UNK, UPF3A, UQCC1, URI1, USP10, USP11, USP12, USP14, USP22, USP24, USP34, USP36, USP7, USP9Y, UTRN, VAPA, VAX2, VDAC1, VGLL4,
VKORC1L1, VOPP1, VPS13A, VPS50, VPS54, VSNL1, VTI1A, VTRNA2-1, WAC, WDFY2, WDFY3, WDR27, WDR33, WDR43, WEE1, WNK1, WRNIP1, WWC2, WWOX, XPO6, XRCC5, XXYLT1, XYLB, YAP1, YLPM1,
YWHAE, YWHAH, YY1-DT, YY1AP1, ZBED1, ZBTB20, ZBTB46, ZC3H7A, ZCCHC2, ZFAND1, ZFAND2A, ZFAS1, ZFHX3, ZFP30, ZFP36L1, ZFTRAF1, ZHX2, ZIM2, ZKSCAN1, ZMIZ1, ZMYM2, ZMYND11, ZMYND8, ZNF117, ZNF133,
ZNF148, ZNF207, ZNF236-DT, ZNF248, ZNF251, ZNF254, ZNF263, ZNF281, ZNF3, ZNF318, ZNF331, ZNF367, ZNF37A, ZNF37BP, ZNF394, ZNF44, ZNF451, ZNF507, ZNF516, ZNF519, ZNF580, ZNF581, ZNF606-AS1, ZNF621, ZNF638,
ZNF644, ZNF655, ZNF670-ZNF695, ZNF695, ZNF704, ZNF721, ZNF775, ZNF780B, ZNF790, ZNF813, ZNF84, ZNF875, ZNRF1, ZRANB3, ZSWIM5, ZZZ3
